# ENTPD6

Organism: Homo sapiens
Source: miEAA, miRTarBase mature

microRNAs (8):
hsa-let-7b-5p, hsa-miR-15a-5p, hsa-miR-15b-5p, hsa-miR-16-5p, hsa-miR-195-5p, hsa-miR-365a-5p, hsa-miR-615-3p, hsa-miR-7-5p
